Organism: Homo sapiens
Source: Harmonizome dataset CTD Gene-Chemical Interactions
Set type: chemical
Association: gene-chemical associations by manual literature curation
Measurement: association by literature curation

Genes (7):
- FAS (Fas cell surface death receptor)
- FOLR1 (folate receptor alpha)
- SLC19A1 (solute carrier family 19 member 1)
- SLC46A1 (solute carrier family 46 member 1)
- STAT1 (signal transducer and activator of transcription 1)
- TP53 (tumor protein p53)
- TYMS (thymidylate synthetase)

Set: raltitrexed
Link: http://ctdbase.org/detail.go?type=chem&acc=C068874
